ELF2 (E74 like ETS transcription factor 2)
Homo sapiens, ChEA3 tissue library, lymphatic

Content: genes co-expressed with the factor in samples of this tissue

Co-expressed genes (300):
EPC2, SP3, STAG1, CEP350, SMAD4, PIBF1, ICE2, SCAF11, FBXL3, ZDHHC15, BPTF, RICTOR, KIAA1143, CLASP2, KIDINS220, PCMTD1, JMJD1C, KDM5A, BCLAF1, ZNF644, ZNF148, PELI2, ZNF800, CLN5, USP34,
BRWD1, PPP1R12A, FRS2, ALMS1, CENPC, RB1CC1, FRYL, WAPL, CHD9, MARCHF7, CARF, TASOR, MED13, SMC5, BLTP1, MBNL1, PIK3CA, RAB3GAP1, FAM13B, PHIP, VCPIP1, CCDC90B, MYO9A, SCAF8, KRR1,
KLHL24, ESCO1, CHD6, ICE1, MGA, REV3L, ATF2, ZBTB20, MLLT10, BAZ2B, OXR1, UBR3, SENP6, ZNF264, PHF3, NEGR1, ZNF181, MAP3K1, RIF1, MTR, VPS13B, UBXN2A, ZNF37BP, NIPBL, SMAD2,
SP4, FNTA, N4BP2L2, STAG2, ZNF626, PIK3C3, RP11-631M6.3, SHOC2, ERBIN, PHC3, ASH1L, PBRM1, ICA1L, XPO4, MORC3, GPALPP1, ANKRD17, CREBRF, APPL1, KRABD5, NUFIP2, RUFY3, ACAP2, ZNF493, VPS13C,
ARL5A, TLE4, PJA2, RP11-102M11.1, PCM1, ZNF329, RNF169, SLC16A7, INO80C, PPP4R3B, LPP, ZNF510, AKAP9, ARID4B, THUMPD1, ZNF33A, RP11-201O14.1, CEP85L, ZC3H11A, MTRFR, SRPK2, PCDHA4, FOXN2, PPIP5K2, PTBP2,
ANKRD12, KATNBL1, AL356053.1, EPS15, TRDMT1, CSNK1G3, VPS13D, ATRX, DMXL1, PDS5B, INTU, ARFGEF1, KMT5B, FER, HMGN1P8, TRIP11, BRD10, CEP162, ZNF678, UVRAG, KANSL1, BIRC6, ZNF268, MBNL2, RSF1,
MBD5, STK3, SHPRH, REST, MBTD1, CNST, AGO3, ZNF585B, ZNF407, NCOA1, NOPCHAP1, PTAR1, CPLANE1, HBP1, H1-4, SFT2D2, ARHGAP5, SECISBP2L, EFHC1, RALGAPA1, EPC1, CHD1, ZDHHC17, SKIL, WDR33,
CYP20A1, TUT4, ETF1P2, NRDE2, DOP1A, TLK2, PDS5A, RP11-632K20.7, RC3H1, NAA30, RPAP2, FGF13, ZNF253, TNKS2, ZNF660, SOCS5, HELB, RFX3, ZFX, ADAMTSL3, ZNF451, ATP2B1, DDX18, BBX, RABGAP1,
RBM7, HIPK3, ITCH, USP53, ELF1, ZNF236, DCAF10, ATL2, RREB1, YAF2, AC002543.2, DNAJC10, SLC5A12, WDR49, ABCC9, NSD1, CCDC7, DIS3, RSBN1L, AC159540.14, FAM241A, DHX36, NIN, POLR2M, CILK1,
FRK, MYCBP2, MED28, ZBTB8A, UBR1, ZNF708, RAD51B, RBM28, MTPAP, ZNF585A, ZNF546, ZNF670-ZNF695, RP11-9J18.1, ZYG11B, LINC02898, ZNF480, TMEM14EP, ZNF280D, RPL7P14, OMA1, KRIT1, ANKIB1, APLF, SCAI, ZMYM5,
STAM2, GRIN2B, ZNF254, CNTRL, ZNF776, TIGD1, PHF20L1, KANSL1L, TPR, SP1, ZBTB44, DICER1, ACVR2B, PNPLA8, RP11-477E3.2, ITSN2, ZNF615, CEP135, FBXW7, GARRE1, ZNF492, ST7L, NPHP3, LRIG3, ZNF124,
ZNF844, SETD2, PLEKHA5, WDPCP, SLMAP, METTL25, EXOC1, SLF2, CNKSR3, MYLK3, MIS18BP1, ZSCAN30, KLF7, TRIP12, APC, RAB21, ABHD18, INTS6, ZNF12, TOGARAM1, ST6GAL2, ZNF100, RBM27, STOX2, LEMD3
